Organism: Rattus norvegicus
Source: Gene Ontology annotations
Aspect: biological process
Evidence codes: ISO sequence orthology; ISS sequence or structural similarity

Genes annotated directly (3):
- Axl (Axl receptor tyrosine kinase): acts upstream of or within, ISO
- Emx2 (empty spiracles homeobox 2): acts upstream of or within, ISO
- Tyro3 (TYRO3 protein tyrosine kinase): acts upstream of or within, ISO | involved in, ISS

Further genes annotated to more specific terms (74):
- Adat3 (adenosine deaminase, tRNA-specific 3)
- Adgrg1 (adhesion G protein-coupled receptor G1)
- Arl13b (ARF like GTPase 13B)
- Arx (aristaless related homeobox)
- Bmerb1 (bMERB domain containing 1)
- Ccdc141 (coiled-coil domain containing 141)
- Cdk5 (cyclin-dependent kinase 5)
- Cdk5r1 (cyclin-dependent kinase 5 regulatory subunit 1)
- Cdk5r2 (cyclin-dependent kinase 5 regulatory subunit 2)
- Cntn2 (contactin 2)
- Col3a1 (collagen type III alpha 1 chain)
- Ctnnb1 (catenin beta 1)
- Cul5 (cullin 5)
- Cx3cr1 (C-X3-C motif chemokine receptor 1)
- Cxcl12 (C-X-C motif chemokine ligand 12)
- Cxcr4 (C-X-C motif chemokine receptor 4)
- Dab1 (DAB adaptor protein 1)
- Dab2ip (DAB2 interacting protein)
- Dcx (doublecortin)
- Disc1 (DISC1 scaffold protein)
- Dixdc1 (DIX domain containing 1)
- Drd1 (dopamine receptor D1)
- Drd2 (dopamine receptor D2)
- Efhc1 (EF-hand domain containing 1)
- Egfr (epidermal growth factor receptor)
- Fbxo45 (F-box protein 45)
- Fezf2 (Fez family zinc finger 2)
- Fgf13 (fibroblast growth factor 13)
- Fgfr1 (Fibroblast growth factor receptor 1)
- Foxb1 (forkhead box B1)
- Foxg1 (forkhead box G1)
- Get4 (guided entry of tail-anchored proteins factor 4)
- Gli3 (GLI family zinc finger 3)
- Htr6 (5-hydroxytryptamine receptor 6)
- Lamb1 (laminin subunit beta 1)
- Lhx6 (LIM homeobox 6)
- Lrp6 (LDL receptor related protein 6)
- Lrp8 (LDL receptor related protein 8)
- Lrrk2 (leucine-rich repeat kinase 2)
- Mboat7 (membrane bound acylglycerophosphatidylinositol O-acyltransferase MBOAT7)
- Mdga1 (MAM domain containing glycosylphosphatidylinositol anchor 1)
- Ndel1 (nudE neurodevelopment protein 1-like 1)
- Nkx2-1 (NK2 homeobox 1)
- Nr2e1 (nuclear receptor subfamily 2, group E, member 1)
- Nrg1 (neuregulin 1)
- Nrg3 (neuregulin 3)
- Ogdh (oxoglutarate dehydrogenase)
- P2ry12 (purinergic receptor P2Y12)
- Pafah1b1 (platelet-activating factor acetylhydrolase 1b, regulatory subunit 1)
- Pex13 (peroxisomal biogenesis factor 13)
- Pex5 (peroxisomal biogenesis factor 5)
- Pofut3 (protein O-fucosyltransferase 3)
- Pou3f2 (POU class 3 homeobox 2)
- Pou3f3 (POU class 3 homeobox 3)
- Psen1 (presenilin 1)
- Rac1 (Rac family small GTPase 1)
- Reln (reelin)
- Rhoa (ras homolog family member A)
- Rnf7 (ring finger protein 7)
- Robo1 (roundabout guidance receptor 1)
- Rtn4 (reticulon 4)
- Slc32a1 (solute carrier family 32 member 1)
- Slit1 (slit guidance ligand 1)
- Slit2 (slit guidance ligand 2)
- Socs7 (suppressor of cytokine signaling 7)
- Srf (serum response factor)
- Srgap2 (SLIT-ROBO Rho GTPase activating protein 2)
- Sun1 (Sad1 and UNC84 domain containing 1)
- Sun2 (Sad1 and UNC84 domain containing 2)
- Syne2 (spectrin repeat containing nuclear envelope protein 2)
- Tnr (tenascin R)
- Ulk4 (unc-51 like kinase 4)
- Wdr47 (WD repeat domain 47)
- Zmiz1 (zinc finger, MIZ-type containing 1)

GO term: forebrain cell migration
The orderly movement of a cell from one site to another at least one of which is located in the forebrain.
Identifier: GO:0021885
Parent terms: is a cell migration; part of forebrain development
Child terms with annotated genes: telencephalon cell migration (74); cell migration in diencephalon (1)
